Organism: Homo sapiens
Source: DisGeNET, all sources
Class: Finding

Score 0.1 to 0.3 (6):
- GABRA1 (gamma-aminobutyric acid type A receptor subunit alpha1)
- GABRB3 (gamma-aminobutyric acid type A receptor subunit beta3)
- GABRG2 (gamma-aminobutyric acid type A receptor subunit gamma2)
- SLC2A1 (solute carrier family 2 member 1)
- JRK (Jrk helix-turn-helix protein)
- CACNA1H (calcium voltage-gated channel subunit alpha1 H)

Disease: EEG with spike-wave complexes (2.5-3.5 Hz)
UMLS: C4023685
